Organism: Arabidopsis thaliana
Source: Gene Ontology annotations
Aspect: biological process
Evidence codes: IBA biological aspect of ancestor; IDA direct assay; IEA electronic annotation; IMP mutant phenotype; TAS traceable author statement

Genes annotated directly (23):
- NRT2.4 (nitrate transporter 2.4): involved in, IMP PMID:22227893; IBA; IEA
- NRT2.6 (high affinity nitrate transporter 2.6): involved in, IBA; IEA
- NRT2.3 (nitrate transporter 2.3): involved in, IBA; IEA
- AT1G72140 (Major facilitator superfamily protein): acts upstream of or within, IDA PMID:28743909
- NRT2.5 (nitrate transporter2.5): involved in, IBA
- AT3G16180 (Major facilitator superfamily protein): acts upstream of or within, IDA PMID:24006285
- CLC-A (chloride channel A): acts upstream of or within, IDA PMID:19261613 | involved in, IBA
- NRT2.7 (high affinity nitrate transporter 2.7): acts upstream of or within, IDA PMID:17540716 | involved in, IBA
- NRT1.7 (nitrate transporter 1.7): acts upstream of or within, IDA PMID:19734434; IMP PMID:19734434
- AT1G22550 (Major facilitator superfamily protein): acts upstream of or within, IDA PMID:28743909
- WR3: acts upstream of or within, IMP PMID:16415212 | involved in, IEA
- AT1G52190 (Major facilitator superfamily protein): acts upstream of or within, IDA PMID:24006285
- AT3G45680 (Major facilitator superfamily protein): acts upstream of or within, IMP PMID:26058834
- NRT2.2 (nitrate transporter 2.2): acts upstream of or within, TAS PMID:10205909; IMP PMID:16415211 | involved in, IBA; IEA
- AT3G60320 (bZIP domain class transcription factor (DUF630 and DUF632)): acts upstream of or within, IMP PMID:26744214
- CLC-B (chloride channel B): involved in, IBA
- NRT1.5 (nitrate transporter 1.5): acts upstream of or within, IMP PMID:18780802
- NRT1.6 (nitrate transporter 1.6): acts upstream of or within, IDA PMID:19050168
- AT1G72130 (Major facilitator superfamily protein): acts upstream of or within, IDA PMID:28743909
- NRT1.1 (nitrate transporter 1.1): acts upstream of or within, IMP PMID:9844028
- AT5G62720 (Integral membrane HPP family protein): acts upstream of or within, IMP PMID:24904028
- NAXT1 (nitrate excretion transporter1): acts upstream of or within, IMP PMID:17993627
- NRT2:1 (nitrate transporter 2:1): acts upstream of or within, IMP PMID:11165253; IMP PMID:16415211 | involved in, IMP PMID:20561257; IBA; IEA

Genes annotated directly: involved in, IEA (8):
- AT1G72125 (Major facilitator superfamily protein)
- AT1G22540 (Major facilitator superfamily protein)
- AT1G22570 (Major facilitator superfamily protein)
- AT4G14358 (high affinity nitrate transporter)
- AT3G21670 (Major facilitator superfamily protein)
- AT1G72120 (Major facilitator superfamily protein)
- NRT1.8 (NITRATE TRANSPORTER 1.8)
- AT4G24715 (high-affinity nitrate transporter-like protein)

Further genes annotated to more specific terms (1):
NRT1.9

GO term: nitrate transmembrane transport
The directed movement of nitrate into, out of or within a cell, or between cells, by means of some agent such as a transporter or pore.
Identifier: GO:0015706
Parent terms: is a transmembrane transport; is a nitrate import
Child terms with annotated genes: phloem nitrate loading (1)
